Organism: Homo sapiens
Source: Enrichr library Elsevier Pathway Collection
Set type: genes taking part in a curated pathway
Resource: http://www.transgene.ru/disease-pathways/

Genes (10):
BRCA2, MLH1, PARP1, BRIP1, PTEN, BRCA1, RAD51, NBN, PALB2, TP53

Gene set: Genes with Mutations Associated with Breast Cancer
